microRNA set: negative regulation of histone H3-K9 methylation (GO:0051573)
Species: Homo sapiens
Database: miEAA, GO Annotations indirect mature

microRNAs (32):
- hsa-miR-10b-5p
- hsa-miR-125a-3p
- hsa-miR-1297
- hsa-miR-137-3p
- hsa-miR-146a-5p
- hsa-miR-155-5p
- hsa-miR-15a-5p
- hsa-miR-16-5p
- hsa-miR-181a-5p
- hsa-miR-186-5p
- hsa-miR-192-5p
- hsa-miR-193b-3p
- hsa-miR-20b-5p
- hsa-miR-21-5p
- hsa-miR-212-3p
- hsa-miR-215-5p
- hsa-miR-23b-3p
- hsa-miR-24-3p
- hsa-miR-26a-5p
- hsa-miR-26b-5p
- hsa-miR-329-3p
- hsa-miR-335-5p
- hsa-miR-34a-5p
- hsa-miR-4465
- hsa-miR-4726-3p
- hsa-miR-483-3p
- hsa-miR-484
- hsa-miR-498-5p
- hsa-miR-500a-5p
- hsa-miR-6872-3p
- hsa-miR-708-5p
- hsa-miR-99b-3p
